# T cell antigen processing and presentation

Organism: Rattus norvegicus
Source: Gene Ontology annotations
Aspect: biological process
Evidence codes: ISO sequence orthology

The process in which a T cell expresses antigen (peptide or lipid) on its cell surface in association with an MHC protein complex.

Genes annotated directly (1):
- Rftn1 (raftlin lipid raft linker 1): involved in, ISO

Genes annotated directly: acts upstream of or within, ISO (4):
Icam1, Kdm5d, Treml4, Trex1

Identifier: GO:0002457
Synonyms: T lymphocyte antigen processing and presentation; T-cell antigen processing and presentation; T-lymphocyte antigen processing and presentation
Parent terms: is a antigen processing and presentation; part of T cell mediated immunity
